Organism: Homo sapiens
Source: GenCC gene-disease validity submissions

Genes (1):
- PSD3 (pleckstrin and Sec7 domain containing 3): limited (unknown, ClinGen)

Disease: antecubital pterygium syndrome
Identifier: MONDO:0008339
